Pathway: Ras Signaling Pathway
Species: Mus musculus
Database: SMPDB, Enrichment Map gene sets
Identifier: SMP0063784
Note: members projected from human orthologs

Genes (21):
- Akt1 (Akt serine/threonine kinase 1)
- Apaf1 (apoptotic peptidase activating factor 1)
- Bad (BCL2-associated agonist of cell death)
- Bcl2l1 (BCL2-like 1)
- Casp9 (caspase 9)
- Chuk (conserved helix-loop-helix ubiquitous kinase)
- Elk1 (ETS transcription factor ELK1)
- Foxo4 (forkhead box O4)
- Hras (Hras proto-oncogene, GTPase)
- Map2k1 (mitogen-activated protein kinase kinase 1)
- Mapk3 (mitogen-activated protein kinase 3)
- Pik3ca (phosphatidylinositol-4,5-bisphosphate 3-kinase catalytic subunit alpha)
- Pld1 (phospholipase D1)
- Rac1 (Rac family small GTPase 1)
- Raf1 (Raf1 proto-oncogene, serine/threonine kinase)
- Rala (Ras like proto-oncogene A)
- Ralgds (ral guanine nucleotide dissociation stimulator)
- Rhoa (ras homolog family member A)
- Smad3 (SMAD family member 3)
- Smad4 (SMAD family member 4)
- Vav3 (vav guanine nucleotide exchange factor 3)
